Gene set: PMC9618886-DataSheet 1.docx-4-TBX21 TBX21
Species: Homo sapiens
Database: Enrichr library Rummagene transcription factors
Study: PMC9618886
Set type: gene sets mined from supplementary tables of open-access papers
Resource: https://rummagene.com/

Genes (81):
ADAR, ALOX15, APOD, ARG2, BANK1, BTN2A1, BTN2A2, BTN2A3P, CD1D, CD200, CD22, CD40LG, CDK6, CEBPB, CLEC12B, CRK, CRTAM, DLG5, DRD4, FCGR3A, FCGR3B, FER, FSTL3, GPBAR1, GPR20,
GPR25, IFNA1, IFNA10, IFNA13, IFNA14, IFNA16, IFNA17, IFNA2, IFNA21, IFNA4, IFNA5, IFNA6, IFNA7, IFNA8, IL12RB1, IL23A, LGALS9, LGALS9B, LGALS9C, LPXN, LRRC32, MAD1L1, MAPKBP1, MYH9, NCKAP1L,
NFKBID, NLRX1, PELO, PIAS3, PLA2G4A, PPARG, PPM1B, PPP3CB, PRDX2, PRKDC, PTGER4, PTGIR, PTH2, PTPN2, RC3H2, RELB, RIPOR2, RORC, SAMSN1, SLC11A1, SOCS6, SRC, TAFA3, TGFB1, TKFC,
TNFSF13B, TSHR, TSPAN32, TYRO3, VIPR2, YTHDF3
